microRNA set: IPO13
Species: Homo sapiens
Database: miEAA, NPInter mature

microRNAs (9):
- hsa-miR-149-3p
- hsa-miR-362-5p
- hsa-miR-6504-3p
- hsa-miR-652-3p
- hsa-miR-26b-3p
- hsa-miR-500b-5p
- hsa-miR-3064-3p
- hsa-miR-493-5p
- hsa-miR-615-3p
